# metathoracic lateral Kolbchen lbd

Organism: Drosophila melanogaster
Source: FlyBase phenotype annotations (phenotypic class, or the anatomical structure affected)

Any Kolbchen (FBbt:00005199) that is part of some larval metathoracic lateral sensory cluster (FBbt:00007304).

Genes whose perturbation gives this phenotype (1):
- Poxn (Pox neuro): Poxn<70> PMID:11277402

Identifier: FBbt:00002771
Synonyms: metathoracic lateral Kolbchen lateral black dot; T3 lateral Kolbchen lbd; T3 lbd
Parent terms: is a larval metathoracic sensillum; is a lateral Kolbchen lbd; part of larval metathoracic lateral sensory cluster
